Proprotein convertase subtilisin/kexin type 5 (PCSK5)
Therapeutic Target Database, literature-reported target

Gene: PCSK5
Synonyms: hPC6; Subtilisin/kexin-like protease PC5; Proprotein convertase 6; Proprotein convertase 5; PCSK5; PC6; PC5
Class: Peptidase
EC number: EC 3.4.21.-
Function: Likely to represent a widespread endoprotease activity within the constitutive and regulated secretory pathway. Capable of cleavage at the RX(K/R)R consensus motif. Plays an essential role in pregnancy establishment by proteolytic activation of a number of important factors such as BMP2, CALD1 and alpha- integrins.

Drugs by highest clinical status
Investigative: furin inhibitor peptide (inhibitor)
